Organism: Sus scrofa
Source: Gene Ontology annotations
Aspect: biological process
Evidence codes: IBA biological aspect of ancestor; IEA electronic annotation

Genes annotated directly (6):
- CIB2: involved in, IBA; IEA
- CIB3: involved in, IBA
- PSEN1 (presenilin 1): involved in, IBA
- PSEN2 (presenilin 2): involved in, IBA
- SELENON (selenoprotein N): involved in, IBA; IEA
- WFS1 (wolframin ER transmembrane glycoprotein): involved in, IEA; IBA

Genes annotated directly: involved in, IEA (16):
- CALHM5
- ZNHIT1 (zinc finger HIT-type containing 1)
- METTL1 (methyltransferase 1, tRNA methylguanosine)
- WNK4 (WNK lysine deficient protein kinase 4)
- TRPV5 (transient receptor potential cation channel subfamily V member 5)
- FAM20A (FAM20A golgi associated secretory pathway pseudokinase)
- ITPR3 (inositol 1,4,5-trisphosphate receptor type 3)
- FGF23 (fibroblast growth factor 23)
- SPP1 (secreted phosphoprotein 1)
- TMTC2 (transmembrane O-mannosyltransferase targeting cadherins 2)
- SLC24A4 (solute carrier family 24 member 4)
- ANKH (ANKH inorganic pyrophosphate transport regulator)
- NT5E (5'-nucleotidase ecto)
- ABCC6 (ATP binding cassette subfamily C member 6)
- PTH (parathyroid hormone)
- CALB1 (calbindin 1)

Further genes annotated to more specific terms (119):
- EDN2 (endothelin 2)
- ATP2B3 (ATPase plasma membrane Ca2+ transporting 3)
- DMPK (DM1 protein kinase)
- ATP2B1 (ATPase plasma membrane Ca2+ transporting 1)
- ASPH (aspartate beta-hydroxylase)
- PLN (phospholamban)
- HCRTR2 (hypocretin receptor 2)
- AFG3L2 (AFG3 like matrix AAA peptidase subunit 2)
- TNFRSF11A (TNF receptor superfamily member 11a)
- ATP2A2 (ATPase sarcoplasmic/endoplasmic reticulum Ca2+ transporting 2)
- HERPUD1 (homocysteine inducible ER protein with ubiquitin like domain 1)
- MAIP1 (matrix AAA peptidase interacting protein 1)
- DRD4 (dopamine receptor D4)
- CCDC47 (coiled-coil domain containing 47)
- EDNRA (endothelin receptor type A)
- GRID2IP (Grid2 interacting protein)
- CAV1 (caveolin 1)
- TRPC4 (transient receptor potential cation channel subfamily C member 4)
- GCM2 (glial cells missing transcription factor 2)
- WNT5A (Wnt family member 5A)
- TRPA1 (transient receptor potential cation channel subfamily A member 1)
- F2 (coagulation factor II, thrombin)
- PKHD1 (PKHD1 ciliary IPT domain containing fibrocystin/polyductin)
- ATP2B4 (ATPase plasma membrane Ca2+ transporting 4)
- MCUR1
- CCR1 (C-C motif chemokine receptor 1)
- PACS2 (phosphofurin acidic cluster sorting protein 2)
- CD40 (CD40 molecule)
- DHRS7C (dehydrogenase/reductase 7C)
- EDN3 (endothelin 3)
- STOML2 (stomatin like 2)
- LOC396563 (calcitonin-related polypeptide beta)
- ATP1B1 (ATPase Na+/K+ transporting subunit beta 1)
- SMDT1 (single-pass membrane protein with aspartate rich tail 1)
- CASR
- CALB2 (calbindin 2)
- STIM2 (stromal interaction molecule 2)
- PML (PML nuclear body scaffold)
- RYR1 (ryanodine receptor 1)
- HRC
- ATP2B2 (ATPase plasma membrane Ca2+ transporting 2)
- SLC8A3 (solute carrier family 8 member A3)
- TUNAR
- MCUB
- SLC8A1 (solute carrier family 8 member A1)
- CACNA1A
- BOK (BCL2 family apoptosis regulator BOK)
- SLC35G1 (solute carrier family 35 member G1)
- DMTN (dematin actin binding protein)
- CASQ2 (calsequestrin 2)
- CNR1 (cannabinoid receptor 1)
- HCRTR1 (hypocretin receptor 1)
- ATP13A4 (ATPase 13A4)
- TSPOAP1 (TSPO associated protein 1)
- TPCN2 (two pore segment channel 2)
- MICU3
- DRD3 (dopamine receptor D3)
- SPPL2C (signal peptide peptidase like 2C)
- TGM2 (transglutaminase 2)
- TRPC3 (transient receptor potential cation channel subfamily C member 3)
- SELENOK (selenoprotein K)
- F1SUY7
- SLC8A2 (solute carrier family 8 member A2)
- TMEM165 (transmembrane protein 165)
- TRPC7 (transient receptor potential cation channel subfamily C member 7)
- CRSP3 (mediator complex subunit 23)
- HTR2C (5-hydroxytryptamine receptor 2C)
- HTR2A (5-hydroxytryptamine receptor 2A)
- ATP13A5 (ATPase 13A5)
- ATP2C1 (ATPase secretory pathway Ca2+ transporting 1)
- STIM1 (stromal interaction molecule 1)
- STC1 (stanniocalcin 1)
- TMEM203 (transmembrane protein 203)
- A0A8W4FG92
- TRPC6 (transient receptor potential cation channel subfamily C member 6)
- TMCO1 (transmembrane and coiled-coil domains 1)
- SLC25A23 (solute carrier family 25 member 23)
- SLC24A5 (solute carrier family 24 member 5)
- C19orf12
- VPS54 (VPS54 subunit of GARP complex)
- ATP13A3 (ATPase 13A3)
- ATP13A2 (ATPase cation transporting 13A2)
- HTR2B (5-hydroxytryptamine receptor 2B)
- FATE1 (fetal and adult testis expressed 1)
- ATP2C2 (ATPase secretory pathway Ca2+ transporting 2)
- VAPB (VAMP associated protein B and C)
- TRPC5 (transient receptor potential cation channel subfamily C member 5)
- ITPR1 (inositol 1,4,5-trisphosphate receptor type 1)
- SLC24A1 (solute carrier family 24 member 1)
- EDN1 (endothelin 1)
- CCL3L1 (chemokine (C-C motif) ligand 3-like 1)
- MCU
- RYR2 (ryanodine receptor 2)
- CHERP
- SLC8B1 (solute carrier family 8 member B1)
- LETM1 (leucine zipper and EF-hand containing transmembrane protein 1)
- CLCC1 (chloride channel CLIC like 1)
- PDZD8 (PDZ domain containing 8)
- STC2 (stanniocalcin 2)
- ATP13A1 (ATPase 13A1)
- CRSP-2 (calcitonin receptor-stimulating peptide-2)
- CAV2 (caveolin 2)
- CAV3 (caveolin 3)
- RAP1GDS1 (Rap1 GTPase-GDP dissociation stimulator 1)
- MICU2
- BAK1 (BCL2 antagonist/killer 1)
- ATP2A3 (ATPase sarcoplasmic/endoplasmic reticulum Ca2+ transporting 3)
- SLC10A7 (solute carrier family 10 member 7)
- RMDN3 (regulator of microtubule dynamics 3)
- RYR3 (ryanodine receptor 3)
- SV2B (synaptic vesicle glycoprotein 2B)
- SLC24A3 (solute carrier family 24 member 3)
- SLC24A2 (solute carrier family 24 member 2)
- TRPC1 (transient receptor potential cation channel subfamily C member 1)
- KCNH1 (potassium voltage-gated channel subfamily H member 1)
- KCNK16 (potassium two pore domain channel subfamily K member 16)
- F1S983
- TMEM178A (transmembrane protein 178A)
- NPPC (natriuretic peptide C)

GO term: calcium ion homeostasis
Any process involved in the maintenance of an internal steady state of calcium ions within an organism or cell.
Identifier: GO:0055074
Synonyms: regulation of calcium ion concentration
Parent terms: is a monoatomic cation homeostasis; is a inorganic ion homeostasis
Child terms with annotated genes: intracellular calcium ion homeostasis (122)
